microRNA set: FBXO22
Species: Homo sapiens
Database: miEAA, miRTarBase mature

microRNAs (6):
hsa-miR-5692b, hsa-miR-1-3p, hsa-miR-95-5p, hsa-miR-106b-5p, hsa-miR-5692c, hsa-miR-3671
